# Myosin-like IQ motif-containing domain

Organism: Homo sapiens
Source: Harmonizome dataset InterPro Predicted Protein Domain Annotations
Set type: protein domain
Association: protein-protein domain associations by sequence similarity to domain signatures
Measurement: association by computational motif search

Genes (17):
- IQGAP1 (IQ motif containing GTPase activating protein 1)
- MYH1 (myosin heavy chain 1)
- MYH10 (myosin heavy chain 10)
- MYH11 (myosin heavy chain 11)
- MYH13 (myosin heavy chain 13)
- MYH14 (myosin heavy chain 14)
- MYH15 (myosin heavy chain 15)
- MYH2 (myosin heavy chain 2)
- MYH3 (myosin heavy chain 3)
- MYH4 (myosin heavy chain 4)
- MYH6 (myosin heavy chain 6)
- MYH7 (myosin heavy chain 7)
- MYH7B (myosin heavy chain 7B)
- MYH8 (myosin heavy chain 8)
- MYH9 (myosin heavy chain 9)
- MYO18A (myosin XVIIIA)
- MYO18B (myosin XVIIIB)

Link: https://www.ebi.ac.uk/interpro/entry/IPR027401
